Organism: Homo sapiens
Source: Harmonizome dataset PFOCR Pathway Figure Associations 2024
Set type: pathway
Association: protein-pathway associations extracted from figures in published literature
Measurement: association by literature curation

Genes (30):
UCP3, CYCS, NDUFB3, SDHA, UCP1, SDHB, NDUFAB1, COX15, NDUFV3, COX7A1, NDUFB5, NDUFB2, NDUFS6, NDUFB9, SURF1, MT-CO3, SLC25A6, UCP2, SLC25A4, NDUFC2, NDUFB10, COX17, NDUFS8, NDUFV2, SPIC,
SDHC, NDUFB1, NDUFA3, COX11, NDUFS4

Gene list: PMC2148057__F5
GenMAPP view of energy production pathway in MCF-7 and ZR75-1 cells (Pathway Figure Optical Character Recognition, )
Study: PMC2148057
Link: https://pfocr.wikipathways.org/figures/PMC2148057__F5.html
